# mitochondrial transmembrane transport

Organism: Gallus gallus
Source: Gene Ontology annotations
Aspect: biological process
Evidence codes: IBA biological aspect of ancestor; IEA electronic annotation

The process in which a solute is transported from one side of a membrane to the other into, out of or within a mitochondrion.

Genes annotated directly (4):
- A0A3Q2UC75: involved in, IBA
- SFXN4 (sideroflexin 4): involved in, IBA
- VDAC2 (voltage dependent anion channel 2): involved in, IBA; IEA
- VDAC3 (voltage dependent anion channel 3): involved in, IBA

Genes annotated directly: involved in, IEA (4):
- SLC25A40 (solute carrier family 25 member 40)
- SLC25A39 (solute carrier family 25 member 39)
- SFXN3 (sideroflexin 3)
- SFXN2 (sideroflexin 2)

Further genes annotated to more specific terms (24):
DNLZ, TOMM7, TIMM21, ABCB10, SLC25A38, LOC121108872, TOMM40L, MPC1L, GRPEL2, CPT2, A0A8V0YYD2, SAMM50, SLC25A20, HSPA4, TIMM44, TOMM22, TOMM70, MPC2, TIMM23, SLC25A29, ROMO1, TOMM20, DNAJC15, TIMM17B

Identifier: GO:1990542
Parent terms: is a mitochondrial transport; is a transmembrane transport
Child terms with annotated genes: carnitine shuttle (2); import into the mitochondrion (22); export from the mitochondrion (1); mitochondrial L-ornithine transmembrane transport (1)
